Structure: skeletal muscle tissue
Species: Mus musculus
Database: Alliance of Genome Resources curated wild-type expression
Identifier: EMAPA:32716
Parent terms: is a striated muscle tissue; part of skeletal muscle
Aspect: anatomical structure

Genes expressed here (307):
- Arhgef10: (TS28, knock-in reporter) PMID:24194600
- Myod1: (TS20, RNA in situ) PMID:21741963
- Cdnf: (TS28, western) PMID:17611540; (TS28, RT-PCR) PMID:17611540
- Sipa1l1: (TS28, knock-in reporter) PMID:24194600
- Ppp6r2: (TS28, knock-in reporter) PMID:24194600
- Aqp1: (TS28, knock-in reporter) PMID:24194600
- Megf10: (TS28, RT-PCR) PMID:17643423
- Ppp1r9b (protein phosphatase 1, regulatory subunit 9B): (TS28, knock-in reporter) PMID:24194600
- Nup37: (TS28, knock-in reporter) PMID:24194600
- Smurf1 (SMAD specific E3 ubiquitin protein ligase 1): (TS28, knock-in reporter) PMID:24194600
- Rbm4b: (TS28, knock-in reporter) PMID:24194600
- Otud6b: (TS28, knock-in reporter) PMID:24194600
- Nr1d1: (TS28, knock-in reporter) PMID:24194600
- Htra1 (HtrA serine peptidase 1): (TS26, immunohistochemistry) PMID:15557215; (TS27, immunohistochemistry) PMID:15557215
- Klhdc7a (kelch domain containing 7A): (TS28, knock-in reporter) PMID:24194600
- Naxe: (TS28, knock-in reporter) PMID:24194600
- Nup62 (nucleoporin 62): (TS28, knock-in reporter) PMID:24194600
- Atg3: (TS28, knock-in reporter) PMID:24194600
- Pfdn6: (TS28, knock-in reporter) PMID:24194600
- Ipo8: (TS28, knock-in reporter) PMID:24194600
- Ppp1r26: (TS28, knock-in reporter) PMID:24194600
- Junb: (TS28, knock-in reporter) PMID:24194600
- Mtmr3: (TS28, knock-in reporter) PMID:24194600
- Mir214: (TS28, RT-PCR) PMID:20534588
- Stx16: (TS28, knock-in reporter) PMID:24194600
- Cldn12: (TS28, knock-in reporter) PMID:24194600
- Esrra: (TS28, knock-in reporter) PMID:24194600
- Nub1: (TS28, knock-in reporter) PMID:24194600
- Heg1: (TS28, knock-in reporter) PMID:24194600
- Pold2: (TS28, knock-in reporter) PMID:24194600
- Cilp: (TS28, knock-in reporter) PMID:24194600
- Arf1: (TS28, knock-in reporter) PMID:24194600
- Borcs6: (TS28, knock-in reporter) PMID:24194600
- Zfp346: (TS28, knock-in reporter) PMID:24194600
- Atp5po: (TS28, knock-in reporter) PMID:24194600
- Rrp8: (TS28, knock-in reporter) PMID:24194600
- Myf5: (TS20, knock-in reporter) PMID:19712265
- Ipp: (TS28, knock-in reporter) PMID:24194600
- Wdr12: (TS28, knock-in reporter) PMID:24194600
- Dhx29: (TS28, knock-in reporter) PMID:24194600
- Ap4e1: (TS28, knock-in reporter) PMID:24194600
- Phkg2: (TS28, knock-in reporter) PMID:24194600
- Strn4 (striatin, calmodulin binding protein 4): (TS28, knock-in reporter) PMID:24194600
- Vim: (TS28, immunohistochemistry) PMID:38166470
- Cript: (TS28, knock-in reporter) PMID:24194600
- Dhx30: (TS28, knock-in reporter) PMID:24194600
- Il6st (interleukin 6 signal transducer): (TS28, knock-in reporter) PMID:24194600
- Zbtb4: (TS28, knock-in reporter) PMID:24194600
- Sun2 (Sad1 and UNC84 domain containing 2): (TS28, knock-in reporter) PMID:24194600
- Dbr1: (TS28, knock-in reporter) PMID:24194600
- Cul4a: (TS28, knock-in reporter) PMID:24194600
- Ing2: (TS28, knock-in reporter) PMID:24194600
- Zbtb43: (TS28, knock-in reporter) PMID:24194600
- Clpx (caseinolytic mitochondrial matrix peptidase chaperone subunit): (TS28, knock-in reporter) PMID:24194600
- Snapin: (TS28, knock-in reporter) PMID:24194600
- Pofut2: (TS23, RT-PCR) PMID:18775496; (TS28, RT-PCR) PMID:18775496; 1 more
- Pes1: (TS28, knock-in reporter) PMID:24194600
- Nkx2-6: (TS28, RT-PCR) PMID:9621431
- Pycr1: (TS28, knock-in reporter) PMID:24194600
- Tppp (tubulin polymerization promoting protein): (TS28, knock-in reporter) PMID:24194600
- Tex2: (TS28, knock-in reporter) PMID:24194600
- Mrpl51: (TS28, knock-in reporter) PMID:24194600
- Abcg2: (TS28, knock-in reporter) PMID:24194600
- Rnf25: (TS28, knock-in reporter) PMID:24194600
- Fth1 (ferritin heavy polypeptide 1): (TS28, knock-in reporter) PMID:24194600
- Rnf186: (TS28, knock-in reporter) PMID:24194600
- Meg3: (TS28, RT-PCR) PMID:12682775
- Xpnpep3: (TS28, knock-in reporter) PMID:24194600
- Setd6: (TS28, knock-in reporter) PMID:24194600
- Gpr34: (TS28, RT-PCR) PMID:16338117
- Trpm7: (TS28, knock-in reporter) PMID:24194600
- Rbm22: (TS28, knock-in reporter) PMID:24194600
- Alg10: (TS28, knock-in reporter) PMID:24194600
- Slc25a4: (TS28, knock-in reporter) PMID:9207786
- Mrm3 (mitochondrial rRNA methyltransferase 3): (TS28, knock-in reporter) PMID:24194600
- Rbl2: (TS28, knock-in reporter) PMID:24194600
- Ino80d: (TS28, knock-in reporter) PMID:24194600
- Hspb2: (TS28, knock-in reporter) PMID:24194600
- Notch1: (TS23, immunohistochemistry) PMID:9315665
- Steap3: (TS28, knock-in reporter) PMID:24194600
- Thra: (TS28, knock-in reporter) PMID:24194600
- Limk2 (LIM domain kinase 2): (TS28, western) PMID:16399995
- Mymx: (TS23, RNA in situ) PMID:28386024; (TS20, RNA in situ) PMID:28386024; 1 more
- Myh1: (TS28, knock-in reporter) PMID:24194600
- Sox18: (TS28, knock-in reporter) PMID:24194600
- Pofut1: (TS27, western) PMID:18775496; (TS26, western) PMID:18775496; 6 more
- Timp3: (TS28, knock-in reporter) PMID:24194600
- Gfpt1 (glutamine fructose-6-phosphate transaminase 1): (TS28, knock-in reporter) PMID:24194600
- Ldb3: (TS20, RNA in situ) PMID:10391924; (TS28, northern) PMID:10391924
- Cyb5d2: (TS28, knock-in reporter) PMID:24194600
- Elof1: (TS28, knock-in reporter) PMID:24194600
- Cnppd1: (TS28, knock-in reporter) PMID:24194600
- Isca1: (TS28, knock-in reporter) PMID:24194600
- Ablim3: (TS23, RNA in situ) PMID:17194709
- Atn1: (TS28, knock-in reporter) PMID:24194600
- Wbp1l: (TS28, knock-in reporter) PMID:24194600
- Hspb3: (TS28, knock-in reporter) PMID:24194600
- Enpp5: (TS28, knock-in reporter) PMID:24194600
- Sesn1: (TS28, knock-in reporter) PMID:24194600
- Pcx: (TS28, knock-in reporter) PMID:24194600
- Dnaja1: (TS28, knock-in reporter) PMID:24194600
- Rasa3: (TS28, knock-in reporter) PMID:24194600
- Tada1: (TS28, knock-in reporter) PMID:24194600
- Hsf1: (TS28, knock-in reporter) PMID:24194600
- Ints12: (TS28, knock-in reporter) PMID:24194600
- Ptpmt1: (TS28, RT-PCR) PMID:15247229
- Zfp961 (zinc finger protein 961): (TS28, knock-in reporter) PMID:24194600
- Ube2m: (TS28, knock-in reporter) PMID:24194600
- Extl3: (TS28, northern) PMID:14618397
- R3hcc1l: (TS28, knock-in reporter) PMID:24194600
- Eif4h: (TS28, knock-in reporter) PMID:24194600
- Eif1b: (TS28, knock-in reporter) PMID:24194600
- Atf2: (TS28, knock-in reporter) PMID:24194600
- Tmem222: (TS28, knock-in reporter) PMID:24194600
- Toe1 (target of EGR1, member 1 (nuclear)): (TS28, knock-in reporter) PMID:24194600
- Agpat1: (TS28, knock-in reporter) PMID:24194600
- Timm22: (TS28, knock-in reporter) PMID:24194600
- Myo18a: (TS28, western) PMID:30737279
- Bcl7b: (TS28, knock-in reporter) PMID:24194600
- Zfp830: (TS28, knock-in reporter) PMID:24194600
- Ilk: (TS28, knock-in reporter) PMID:24194600
- Marchf3: (TS28, knock-in reporter) PMID:24194600
- Alg11: (TS28, knock-in reporter) PMID:24194600
- Nxn: (TS28, knock-in reporter) PMID:24194600
- Mrpl47: (TS28, knock-in reporter) PMID:24194600
- Slc25a21: (TS28, RT-PCR) PMID:19825180
- Macir: (TS28, knock-in reporter) PMID:24194600
- Jag2: (TS23, immunohistochemistry) PMID:9315665
- Odc1: (TS28, knock-in reporter) PMID:24194600
- Ntaq1: (TS28, knock-in reporter) PMID:24194600
- Gyg1: (TS28, knock-in reporter) PMID:24194600
- Snx18: (TS28, knock-in reporter) PMID:24194600
- Rtn4ip1: (TS28, knock-in reporter) PMID:24194600
- Pitx3: (TS28, knock-in reporter) PMID:24194600
- Ube2b: (TS28, knock-in reporter) PMID:24194600
- Mrps25: (TS28, knock-in reporter) PMID:24194600
- Rab24: (TS28, knock-in reporter) PMID:24194600
- Nmrk2: (TS28, knock-in reporter) PMID:24194600
- Psen1: (TS28, knock-in reporter) PMID:24194600
- Snx3: (TS28, knock-in reporter) PMID:24194600
- Rgp1: (TS28, knock-in reporter) PMID:24194600
- Prkab1: (TS28, knock-in reporter) PMID:24194600
- Cops3: (TS28, northern) PMID:12972600
- Tent4a: (TS28, knock-in reporter) PMID:24194600
- Arid3a: (TS28, knock-in reporter) PMID:24194600
- Lpp: (TS28, knock-in reporter) PMID:24194600
- Rtn4: (TS20, immunohistochemistry) PMID:20573699; (TS21, immunohistochemistry) PMID:20573699
- Chd4: (TS28, knock-in reporter) PMID:24194600
- Srp9: (TS28, knock-in reporter) PMID:24194600
- Desi2: (TS28, western) PMID:23567336; (TS26, immunohistochemistry) PMID:23567336
- Kif1b: (TS28, knock-in reporter) PMID:24194600
- Cyb5d1: (TS28, knock-in reporter) PMID:24194600
- Dnajc28: (TS28, knock-in reporter) PMID:24194600
- Hspb1: (TS28, knock-in reporter) PMID:24194600
- Trib2: (TS28, knock-in reporter) PMID:24194600
- Mlx: (TS28, knock-in reporter) PMID:24194600
- Tnni1: (TS28, knock-in reporter) PMID:24194600
- Uri1: (TS23, immunohistochemistry) PMID:9878255
- Ppia: (TS28, RT-PCR) PMID:17611540
- Tiprl: (TS28, knock-in reporter) PMID:24194600
- Ryr2: (TS28, western) PMID:11860456
- Bola1: (TS28, knock-in reporter) PMID:24194600
- Rev3l: (TS28, knock-in reporter) PMID:24194600
- Alpk3: (TS28, knock-in reporter) PMID:24194600
- Parp16 (poly (ADP-ribose) polymerase family, member 16): (TS28, knock-in reporter) PMID:24194600
- Fam120b: (TS28, knock-in reporter) PMID:24194600
- Tmco6: (TS28, knock-in reporter) PMID:24194600
- Mmp14 (matrix metallopeptidase 14 (membrane-inserted)): (TS23, immunohistochemistry) PMID:8743942
- Prkcsh: (TS28, knock-in reporter) PMID:24194600
- Zbtb20: (TS28, immunohistochemistry) PMID:38166470
- Mob2: (TS28, knock-in reporter) PMID:24194600
- Asb8: (TS28, knock-in reporter) PMID:24194600
- Cmtr2: (TS28, knock-in reporter) PMID:24194600
- Fbxo30: (TS28, knock-in reporter) PMID:24194600
- Pip5k1c: (TS28, knock-in reporter) PMID:24194600
- Stk38: (TS28, knock-in reporter) PMID:24194600
- Ryr1: (TS28, western) PMID:11860456
- Ovol1: (TS28, knock-in reporter) PMID:24194600
- Vegfb: (TS28, knock-in reporter) PMID:24194600
- Slc75a1 (solute carrier family 75 member 1): (TS28, knock-in reporter) PMID:24194600
- Nr2c2: (TS28, knock-in reporter) PMID:24194600
- Pmepa1: (TS28, knock-in reporter) PMID:24194600
- Tor1aip1: (TS28, knock-in reporter) PMID:24194600
- Atp2a1: (TS28, knock-in reporter) PMID:24194600
- Ryr3: (TS28, western) PMID:11860456
- Prpf6: (TS28, knock-in reporter) PMID:24194600
- Ints10: (TS28, knock-in reporter) PMID:24194600
- Rad1: (TS28, knock-in reporter) PMID:24194600
- Slk (STE20-like kinase): (TS28, western) PMID:28153048
- Dnm3os: (TS28, RT-PCR) PMID:20534588
- Tpcn1: (TS28, knock-in reporter) PMID:24194600
- Tmx2: (TS28, knock-in reporter) PMID:24194600
- Usp3: (TS28, knock-in reporter) PMID:24194600
- Sdha: (TS28, knock-in reporter) PMID:24194600
- Myog: (TS20, RT-PCR) PMID:35008534; (TS22, RT-PCR) PMID:35008534
- Slc46a3: (TS28, knock-in reporter) PMID:24194600
- Chpt1: (TS28, knock-in reporter) PMID:24194600
- Fitm2 (fat storage-inducing transmembrane protein 2): (TS28, knock-in reporter) PMID:24194600
- Hjv (hemojuvelin BMP co-receptor): (TS28, knock-in reporter) PMID:24194600
- Ndufv1: (TS28, knock-in reporter) PMID:24194600
- Dnajc9: (TS28, knock-in reporter) PMID:24194600
- Pskh1: (TS28, knock-in reporter) PMID:24194600
- Dnajc16: (TS28, knock-in reporter) PMID:24194600
- Med11: (TS28, knock-in reporter) PMID:24194600
- Cnbp: (TS28, knock-in reporter) PMID:24194600
- Rexo4: (TS28, knock-in reporter) PMID:24194600
- Mcrs1: (TS28, knock-in reporter) PMID:24194600
- Axin2: (TS28, knock-in reporter) PMID:24194600
- Rnf13: (TS28, knock-in reporter) PMID:24194600
- Nme6 (NME/NM23 nucleoside diphosphate kinase 6): (TS28, knock-in reporter) PMID:24194600
- Atp2a2: (TS28, knock-in reporter) PMID:24194600
- Abca1: (TS28, knock-in reporter) PMID:24194600
- Jup: (TS28, knock-in reporter) PMID:24194600
- Rer1: (TS28, knock-in reporter) PMID:24194600
- Aldoa: (TS28, knock-in reporter) PMID:24194600
- Tnfrsf1a (tumor necrosis factor receptor superfamily, member 1a): (TS28, knock-in reporter) PMID:24194600
- Carf: (TS28, knock-in reporter) PMID:24194600
- Lpar6: (TS28, knock-in reporter) PMID:24194600
- Rnf10: (TS28, knock-in reporter) PMID:24194600
- Hoxc12: (TS28, knock-in reporter) PMID:24194600
- Cdc34: (TS28, knock-in reporter) PMID:24194600
- Ppp1r35: (TS28, knock-in reporter) PMID:24194600
- Ckap4: (TS28, knock-in reporter) PMID:24194600
- Mrpl18: (TS28, knock-in reporter) PMID:24194600
- Cdc14a: (TS28, knock-in reporter) PMID:24194600
- Rdx: (TS28, knock-in reporter) PMID:24194600
- Epas1 (endothelial PAS domain protein 1): (TS28, knock-in reporter) PMID:24194600
- Sart1: (TS28, knock-in reporter) PMID:24194600
- Dmap1: (TS28, knock-in reporter) PMID:24194600
- Limch1: (TS28, knock-in reporter) PMID:24194600
- Mrpl22: (TS28, knock-in reporter) PMID:24194600
- Acsm2: (TS28, knock-in reporter) PMID:24194600
- Rbl1: (TS26, northern) PMID:7490090
- Pax7: (TS28, knock-in reporter) PMID:24194600
- Rrad: (TS28, knock-in reporter) PMID:24194600
- Trappc2b: (TS28, knock-in reporter) PMID:24194600
- Ncbp3: (TS28, knock-in reporter) PMID:24194600
- Tulp3: (TS28, knock-in reporter) PMID:24194600
- Ptcd3: (TS28, knock-in reporter) PMID:24194600
- Rin3: (TS28, knock-in reporter) PMID:24194600
- Fdxacb1 (ferredoxin-fold anticodon binding domain containing 1): (TS28, knock-in reporter) PMID:24194600
- Hnrnpk (heterogeneous nuclear ribonucleoprotein K): (TS20, RT-PCR) PMID:35008534; (TS22, RT-PCR) PMID:35008534
- Syn3: (TS28, knock-in reporter) PMID:24194600
- Comt: (TS28, knock-in reporter) PMID:24194600
- Amigo1: (TS28, knock-in reporter) PMID:24194600
- Rab3ip: (TS28, knock-in reporter) PMID:24194600
- Des (desmin): (TS23, immunohistochemistry) PMID:27565725; (TS28, immunohistochemistry) PMID:27565725; 1 more
- Dhx40: (TS28, knock-in reporter) PMID:24194600
- Mbtd1: (TS28, northern) PMID:21252303
- Nop10: (TS28, knock-in reporter) PMID:24194600
- Atp5mk: (TS28, knock-in reporter) PMID:24194600
- Pibf1: (TS28, knock-in reporter) PMID:24194600
- Aph1a: (TS28, knock-in reporter) PMID:24194600
- Ube2a: (TS28, knock-in reporter) PMID:24194600
- Hibadh (3-hydroxyisobutyrate dehydrogenase): (TS28, knock-in reporter) PMID:24194600
- Ctdsp1 (CTD small phosphatase 1): (TS28, knock-in reporter) PMID:24194600
- Alg2: (TS28, knock-in reporter) PMID:24194600
- Dnm2: (TS28, knock-in reporter) PMID:24194600
- Cfap20: (TS28, northern) PMID:8688464
- Nudt5: (TS28, knock-in reporter) PMID:24194600
- AI837181 (expressed sequence AI837181): (TS28, knock-in reporter) PMID:24194600
- Tnxb: (TS28, knock-in reporter) PMID:24194600
- Kcnj11: (TS28, knock-in reporter) PMID:24194600
- Dnajc14: (TS28, knock-in reporter) PMID:24194600
- Dnajc30: (TS28, knock-in reporter) PMID:24194600
- Tatdn2: (TS28, knock-in reporter) PMID:24194600
- Myorg: (TS28, knock-in reporter) PMID:24194600
- Ablim2: (TS23, RNA in situ) PMID:17194709; (TS28, western) PMID:17194709
- Dnttip1: (TS28, knock-in reporter) PMID:24194600
- Aptx: (TS28, knock-in reporter) PMID:24194600
- Dcaf10: (TS28, knock-in reporter) PMID:24194600
- Mrps18c: (TS28, knock-in reporter) PMID:24194600
- Dnajb12: (TS28, knock-in reporter) PMID:24194600
- Mars2: (TS28, knock-in reporter) PMID:24194600
- Adgrg6: (TS28, knock-in reporter) PMID:31215653
- Pcgf1: (TS28, knock-in reporter) PMID:24194600
- Tmem129 (transmembrane protein 129): (TS28, knock-in reporter) PMID:24194600
- Rapgef1: (TS28, knock-in reporter) PMID:24194600
- Agrn: (TS28, RT-PCR) PMID:18775496; (TS23, RT-PCR) PMID:18775496; 6 more
- Map2k7: (TS28, northern) PMID:9405446
- Adck2: (TS28, knock-in reporter) PMID:24194600
- Macrod2 (mono-ADP ribosylhydrolase 2): (TS28, western) PMID:30227424
- Dlk2: (TS24, immunohistochemistry) PMID:30888503
- Fastkd5: (TS28, knock-in reporter) PMID:24194600
- Malat1: (TS28, RNA in situ) PMID:22718948
- 2310065F04Rik: (TS28, RT-PCR) PMID:32960481
- Phka2: (TS28, knock-in reporter) PMID:24194600
- Dlk1: (TS24, immunohistochemistry) PMID:30888503
- Fbxo11: (TS28, knock-in reporter) PMID:24194600
- Naca: (TS28, RNA in situ) PMID:21071677; (TS20, RNA in situ) PMID:21071677
- Foxo3: (TS28, knock-in reporter) PMID:24194600
- Rabac1 (Rab acceptor 1 (prenylated)): (TS28, knock-in reporter) PMID:24194600
- Mtf1: (TS28, knock-in reporter) PMID:24194600
- Btbd3: (TS28, knock-in reporter) PMID:24194600
- Slc16a3 (solute carrier family 16 (monocarboxylic acid transporters), member 3): (TS28, knock-in reporter) PMID:24194600
- Arpc5l: (TS28, knock-in reporter) PMID:24194600
- Mettl21c: (TS27, knock-in reporter) PMID:29719249; (TS28, knock-in reporter) PMID:29719249; 1 more
- Pts: (TS28, knock-in reporter) PMID:24194600
- Fam53b: (TS28, knock-in reporter) PMID:24194600
- Dst: (TS28, knock-in reporter) PMID:24194600
- Fbxw7 (F-box and WD-40 domain protein 7): (TS28, RT-PCR) PMID:21205095
- Smim11: (TS28, knock-in reporter) PMID:24194600
- Ccdc28a: (TS28, knock-in reporter) PMID:24194600
- Paqr7 (progestin and adipoQ receptor family member VII): (TS28, knock-in reporter) PMID:24194600
- 4933427D14Rik (RIKEN cDNA 4933427D14 gene): (TS28, knock-in reporter) PMID:24194600
- Bach1: (TS28, knock-in reporter) PMID:24194600
- Mettl22: (TS28, knock-in reporter) PMID:24194600
